N(1)-acetylpolyamine oxidase activity
Bos taurus, Gene Ontology annotations

Catalysis of the reaction: N(1)-acetylspermine + O2 + H2O = 3-acetamidopropanal + spermidine + H2O2. Also converts N(1)-acetylspermidine to putrescine, and N(1),N(12)-diacetylspermine to N(1)-acetylspermidine.

Identifier: GO:0052903
Parent terms: is a polyamine oxidase activity
Aspect: molecular function
Evidence codes: IEA electronic annotation; ISS sequence or structural similarity

Genes annotated directly (1):
- PAOX (polyamine oxidase): enables, IEA; ISS
